alcohol use disorder
Xenopus laevis, Alliance of Genome Resources disease annotations

A substance abuse that involves the recurring use of alcoholic beverages despite negative consequences.

Identifier: DOID:1574
Synonyms: alcohol abuse; chronic alcoholic intoxication; ethanol abuse
Parent terms: is a substance abuse; is a Alcohol-Related Disorders
Evidence codes: IEA electronic annotation

Associated genes (93):
- acads.L (acyl-CoA dehydrogenase short chain L homeolog): implicated via orthology, IEA based on ACADS (Hsa)
- aldh2.L (aaldehyde dehydrogenase 2 family member L homeolog): implicated via orthology, IEA based on ALDH2 (Hsa)
- ankk1.L (ankyrin repeat and kinase domain containing 1 L homeolog): implicated via orthology, IEA based on ANKK1 (Hsa)
- apc2.L (adenomatosis polyposis coli 2 L homeolog): marker via orthology, IEA based on APC2 (Hsa)
- apc2.S (adenomatosis polyposis coli 2 S homeolog): marker via orthology, IEA based on APC2 (Hsa)
- bdnf.L (brain-derived neurotrophic factor L homeolog): marker via orthology, IEA based on BDNF (Hsa)
- bdnf.S (brain-derived neurotrophic factor S homeolog): marker via orthology, IEA based on BDNF (Hsa)
- cartpt.L (CART prepropeptide L homeolog): implicated via orthology, IEA based on CARTPT (Hsa)
- chrna6.L (cholinergic receptor, nicotinic alpha 6 L homeolog): implicated via orthology, IEA based on CHRNA6 (Hsa)
- clock.L (clock circadian regulator L homeolog): implicated via orthology, IEA based on CLOCK (Hsa)
- clock.S (clock circadian regulator S homeolog): implicated via orthology, IEA based on CLOCK (Hsa)
- comt.2.S (catechol-O-methyltransferase gene 2 S homeolog): implicated via orthology, IEA based on COMT (Hsa)
- comt.L (catechol-O-methyltransferase L homeolog): implicated via orthology, IEA based on COMT (Hsa)
- comt.S (catechol-O-methyltransferase S homeolog): implicated via orthology, IEA based on COMT (Hsa)
- crhbp.L (corticotropin releasing hormone binding protein L homeolog): implicated via orthology, IEA based on CRHBP (Hsa)
- crhbp.S (corticotropin releasing hormone binding protein S homeolog): implicated via orthology, IEA based on CRHBP (Hsa)
- crhr1.2.L (corticotropin releasing hormone receptor 1, gene 2 L homeolog): implicated via orthology, IEA based on CRHR1 (Hsa)
- crhr1.2.S (corticotropin releasing hormone receptor 1, gene 2 S homeolog): implicated via orthology, IEA based on CRHR1 (Hsa)
- cyp27b1.L (cytochrome P450 family 27 subfamily B member 1 L homeolog): marker via orthology, IEA based on CYP27B1 (Hsa)
- cyp27b1.S (cytochrome P450 family 27 subfamily B member 1 S homeolog): marker via orthology, IEA based on CYP27B1 (Hsa)
- cyp2k4.4.L (cytochrome P450 family 2 subfamily k member 4 gene 4 L homeolog): marker via orthology, IEA based on CYP2E1 (Hsa)
- dbh.L (dopamine beta-hydroxylase (dopamine beta-monooxygenase) L homeolog): implicated via orthology, IEA based on DBH (Hsa)
- dbh.S (dopamine beta-hydroxylase (dopamine beta-monooxygenase) S homeolog): implicated via orthology, IEA based on DBH (Hsa)
- drd4.L (dopamine receptor D4 L homeolog): implicated via orthology, IEA based on DRD4 (Hsa)
- drd4.S (dopamine receptor D4 S homeolog): implicated via orthology, IEA based on DRD4 (Hsa)
- gabbr2.S (gamma-aminobutyric acid (GABA) B receptor, 2 S homeolog): implicated via orthology, IEA based on GABBR2 (Hsa)
- gabra2.L (gamma-aminobutyric acid (GABA) A receptor, apha 2 L homeolog): implicated via orthology, IEA based on GABRA2 (Hsa)
- gabra2.S (gamma-aminobutyric acid (GABA) A receptor, apha 2 S homeolog): implicated via orthology, IEA based on GABRA2 (Hsa)
- gabrb3.L (gamma-aminobutyric acid (GABA) A receptor, beta 3 L homeolog): implicated via orthology, IEA based on GABRB3 (Hsa)
- gabrb3.S (gamma-aminobutyric acid (GABA) A receptor, beta 3 S homeolog): implicated via orthology, IEA based on GABRB3 (Hsa)
- gdnf.L (glial cell derived neurotrophic factor L homeolog): marker via orthology, IEA based on GDNF (Hsa)
- gdnf.S (glial cell derived neurotrophic factor S homeolog): marker via orthology, IEA based on GDNF (Hsa)
- grin1.L (glutamate ionotropic receptor NMDA type subunit 1 L homeolog): implicated via orthology, IEA based on GRIN1 (Hsa)
- grin1.S (glutamate ionotropic receptor NMDA type subunit 1 S homeolog): implicated via orthology, IEA based on GRIN1 (Hsa)
- grin2b.L (glutamate receptor, ionotropic, N-methyl D-aspartate 2B L homeolog): implicated via orthology, IEA based on GRIN2B (Hsa)
- grm5.L (glutamate receptor, metabotropic 5 L homeolog): implicated via orthology, IEA based on GRM5 (Hsa)
- grm5.S (glutamate receptor, metabotropic 5 S homeolog): implicated via orthology, IEA based on GRM5 (Hsa)
- gstp1.L (glutathione S-transferase pi 1 L homeolog): implicated via orthology, IEA based on GSTP1 (Hsa)
- hmgb1.L (high mobility group box 1 L homeolog): marker via orthology, IEA based on HMGB1 (Hsa)
- hmgb1.S (high mobility group box 1 S homeolog): marker via orthology, IEA based on HMGB1 (Hsa)
- htr1b.L (5-hydroxytryptamine (serotonin) receptor 1B, G protein-coupled L homeolog): implicated via orthology, IEA based on HTR1B (Hsa)
- htr1b.S (5-hydroxytryptamine (serotonin) receptor 1B, G protein-coupled S homeolog): implicated via orthology, IEA based on HTR1B (Hsa)
- htr3b.L (5-hydroxytryptamine (serotonin) receptor 3B, ionotropic L homeolog): implicated via orthology, IEA based on HTR3B (Hsa)
- htr7.L (5-hydroxytryptamine (serotonin) receptor 7, adenylate cyclase-coupled.L): implicated via orthology, IEA based on HTR7 (Hsa)
- htr7.S (5-hydroxytryptamine (serotonin) receptor 7, adenylate cyclase-coupled S homeolog): implicated via orthology, IEA based on HTR7 (Hsa)
- igf2.L (insulin like growth factor 2 L homeolog): marker via orthology, IEA based on IGF2 (Hsa)
- igf2.S (insulin like growth factor 2 S homeolog): marker via orthology, IEA based on IGF2 (Hsa)
- il6.L (interleukin 6 L homeolog): marker via orthology, IEA based on IL6 (Hsa)
- il6.S (interleukin 6 S homeolog): marker via orthology, IEA based on IL6 (Hsa)
- maoa.L (monoamine oxidase A L homeolog): implicated via orthology, IEA based on MAOA (Hsa)
- maoa.S (monoamine oxidase A S homeolog): implicated via orthology, IEA based on MAOA (Hsa)
- ngf.L (nerve growth factor L homeolog): marker via orthology, IEA based on NGF (Hsa)
- ngf.S (nerve growth factor S homeolog): marker via orthology, IEA based on NGF (Hsa)
- npy.L (neuropeptide Y L homeolog): implicated via orthology, IEA based on NPY (Hsa)
- npy.S (neuropeptide Y S homeolog): implicated via orthology, IEA based on NPY (Hsa)
- ntf3.L (neurotrophin 3 L homeolog): marker via orthology, IEA based on NTF3 (Hsa)
- ntf3.S (neurotrophin 3 S homeolog): marker via orthology, IEA based on NTF3 (Hsa)
- oprd1.L (opioid receptor delta 1 L homeolog): implicated via orthology, IEA based on OPRD1 (Hsa)
- oprd1.S (opioid receptor delta 1 S homeolog): implicated via orthology, IEA based on OPRD1 (Hsa)
- oprk1.L (opioid receptor kappa 1 L homeolog): implicated via orthology, IEA based on OPRK1 (Hsa)
- oprk1.S (opioid receptor kappa 1 S homeolog): implicated via orthology, IEA based on OPRK1 (Hsa)
- oprm1.L (opioid receptor, mu 1 L homeolog): implicated via orthology, IEA based on OPRM1 (Hsa)
- oprm1.S (opioid receptor, mu 1 S homeolog): implicated via orthology, IEA based on OPRM1 (Hsa)
- oxt.L (oxytocin/neurophysin I prepropeptide L homeolog): marker via orthology, IEA based on OXT (Hsa)
- oxt.S (oxytocin/neurophysin I prepropeptide S homeolog): marker via orthology, IEA based on OXT (Hsa)
- oxtr.L (oxytocin receptor L homeolog): implicated via orthology, IEA based on OXTR (Hsa)
- oxtr.S (oxytocin receptor S homeolog): implicated via orthology, IEA based on OXTR (Hsa)
- rbfox1.L (RNA binding fox-1 homolog 1 L homeolog): implicated via orthology, IEA based on RBFOX1 (Hsa)
- rbfox1.S (RNA binding fox-1 homolog 1 S homeolog): implicated via orthology, IEA based on RBFOX1 (Hsa)
- rest.L (RE1 silencing transcription factor L homeolog): marker via orthology, IEA based on REST (Hsa)
- rest.S (RE1 silencing transcription factor S homeolog): marker via orthology, IEA based on REST (Hsa)
- sell.L (selectin L L homeolog): marker via orthology, IEA based on SELL (Hsa)
- sell.S (selectin L S homeolog): marker via orthology, IEA based on SELL (Hsa)
- slc6a4.L (solute carrier family 6 (neurotransmitter transporter), member 4 L homeolog): implicated via orthology, IEA based on SLC6A4 (Hsa)
- slc6a4.S (solute carrier family 6 (neurotransmitter transporter), member 4 S homeolog): implicated via orthology, IEA based on SLC6A4 (Hsa)
- slc6a4l.L (solute carrier family 6 (neurotransmitter transporter), member 4 like L homeolog): implicated via orthology, IEA based on SLC6A4 (Hsa)
- slc6a4l.S (solute carrier family 6 (neurotransmitter transporter), member 4 like S homeolog): implicated via orthology, IEA based on SLC6A4 (Hsa)
- st6gal1.L (ST6 beta-galactosamide alpha-2,6-sialyltranferase 1 L homeolog): marker via orthology, IEA based on ST6GAL1 (Hsa)
- st6gal1.S (ST6 beta-galactosamide alpha-2,6-sialyltranferase 1 S homeolog): marker via orthology, IEA based on ST6GAL1 (Hsa)
- timeless.L (timeless circadian regulator L homeolog): implicated via orthology, IEA based on TIMELESS (Hsa)
- timeless.S (timeless circadian regulator S homeolog): implicated via orthology, IEA based on TIMELESS (Hsa)
- tlr2.L (toll like receptor 2 L homeolog): marker via orthology, IEA based on TLR2 (Hsa)
- tlr2.S (toll like receptor 2 S homeolog): marker via orthology, IEA based on TLR2 (Hsa)
- tlr3.L (toll like receptor 3 L homeolog): marker via orthology, IEA based on TLR3 (Hsa)
- tlr6.L (toll like receptor 6 L homeolog): marker via orthology, IEA based on TLR6 (Hsa)
- tlr7.L (toll like receptor 7 L homeolog): marker via orthology, IEA based on TLR7 (Hsa)
- tlr8.L (toll like receptor 8 L homeolog): marker via orthology, IEA based on TLR8 (Hsa)
- tlr9.L (toll like receptor 9 L homeolog): marker via orthology, IEA based on TLR9 (Hsa)
- tph1.L (tryptophan hydroxylase 1 L homeolog): implicated via orthology, IEA based on TPH1 (Hsa)
- tph2.L (tryptophan hydroxylase 2 L homeolog): implicated via orthology, IEA based on TPH2 (Hsa)
- tph2.S (tryptophan hydroxylase 2 S homeolog): implicated via orthology, IEA based on TPH2 (Hsa)
- vip.L (vasoactive intestinal peptide L homeolog): implicated via orthology, IEA based on VIP (Hsa)
- vip.S (vasoactive intestinal peptide S homeolog): implicated via orthology, IEA based on VIP (Hsa)
